Organism: Homo sapiens
Source: RegNetwork

Targets (6):
- JUN (Jun proto-oncogene, AP-1 transcription factor subunit)
- DDX39B (DExD-box helicase 39B)
- NCOA6 (nuclear receptor coactivator 6)
- ESR2 (estrogen receptor 2)
- PGR (progesterone receptor)
- ESR1 (estrogen receptor 1)

Regulator: RBM39 (RNA binding motif protein 39)
